MRPL46 (Homo sapiens): relations recorded in curated interaction databases

MRPL46 interacts with AARS2 (BioGRID) [PMID 34079125]; ACACB (BioGRID) [PMID 33961781]; ACAD9 (BioGRID) [PMID 32877691]; ARHGEF1 (BioGRID) [PMID 35831314]; ATAD3A (IntAct) [PMID 22453275]; ATAD3B (IntAct) [PMID 22453275]; ATP5F1A (BioGRID) [PMID 27499296]; ATP6V0A1 (BioGRID) [PMID 22939629]; AUH (BioGRID) [PMID 32877691]; AURKAIP1 (IntAct/BioGRID) [PMID 29568061, 32737313]; C1QBP (BioGRID) [PMID 22904065, 32877691]; C8orf82 (BioGRID) [PMID 32877691]; CAPZB (BioGRID) [PMID 35271311]; CASP8 (IntAct) [PMID 34591642]; CCDC90B (BioGRID) [PMID 32877691]; CDC14B (BioGRID) [PMID 27432908]; CHCHD1 (IntAct) [PMID 32737313]; CLPP (BioGRID) [PMID 31056398, 32628020]; CLUH (BioGRID) [PMID 35831314]; CMC1 (IntAct) [PMID 23260140]; COQ9 (BioGRID) [PMID 27499296]; COX14 (IntAct) [PMID 23260140]; COX8A (BioGRID) [PMID 34079125]; CS (BioGRID) [PMID 32877691, 34079125]; CTH (IntAct/BioGRID) [PMID 28514442].
MRPL46 interacts with CYLD (BioGRID) [PMID 27591049]; DAP3 (IntAct) [PMID 32737313]; DDRGK1 (BioGRID) [PMID 32807901]; DDX28 (BioGRID) [PMID 32877691]; DHX30 (BioGRID) [PMID 32877691]; DISC1 (IntAct/BioGRID) [PMID 29961565]; E2F4 (BioGRID) [PMID 35253629]; EEFSEC (BioGRID) [PMID 35831314]; EFTUD2 (BioGRID) [PMID 28515276]; EIF3A (BioGRID) [PMID 22939629]; EIF3F (BioGRID) [PMID 22939629]; EMC2 (BioGRID) [PMID 27342126]; ETFRF1 (IntAct/BioGRID) [PMID 26186194, 27499296, 28514442, 33961781]; EXD2 (BioGRID) [PMID 32877691]; FAHD1 (BioGRID) [PMID 33961781]; FASTKD2 (BioGRID) [PMID 32877691]; FMC1 (BioGRID) [PMID 27499296]; FOCAD (BioGRID) [PMID 35831314]; FUBP1 (BioGRID) [PMID 22939629]; FZR1 (BioGRID) [PMID 33306668]; GADD45GIP1 (IntAct/BioGRID) [PMID 25278503, 28892042, 32737313, 33961781]; GATD3 (BioGRID) [PMID 32877691]; GFM1 (IntAct/BioGRID) [PMID 32737313, 32877691]; GFM2 (BioGRID) [PMID 32877691]; GRSF1 (BioGRID) [PMID 29395067, 32877691].
MRPL46 interacts with HABP4 (BioGRID) [PMID 28695742]; HINT2 (BioGRID) [PMID 32877691]; HNF4A (BIND) [PMID 14988562]; HNRNPA1 (BioGRID) [PMID 25324306]; HNRNPU (IntAct/BioGRID) [PMID 26496610]; HSCB (BioGRID) [PMID 33957083]; HSPD1 (IntAct/BioGRID) [PMID 29568061]; IFI16 (BioGRID) [PMID 31665637]; IMMP2L (IntAct/BioGRID) [PMID 31617661]; JUN (IntAct) [PMID 25609649]; LARP7 (BioGRID) [PMID 29845934]; LIN28A (BioGRID) [PMID 33961781]; LRPPRC (BioGRID) [PMID 32877691]; LUC7L (BioGRID) [PMID 26186194]; MAFB (BioGRID) [PMID 31822558]; MALSU1 (IntAct/BioGRID) [PMID 28892042, 33961781]; MAPT (IntAct) [PMID 35063084]; MARCKSL1 (BioGRID) [PMID 22939629]; MCPH1 (BioGRID) [PMID 29150431]; MCUB (BioGRID) [PMID 32877691]; MDH2 (BioGRID) [PMID 32877691]; MEPCE (BioGRID) [PMID 29845934]; METTL15 (BioGRID) [PMID 32877691]; METTL17 (BioGRID) [PMID 32877691]; MGME1 (IntAct/BioGRID) [PMID 26186194, 28514442, 33961781].
MRPL46 interacts with MGST3 (IntAct) [PMID 29568061]; MIEF1 (IntAct) [PMID 28892042]; MRM1 (BioGRID) [PMID 29568061]; MRPL10 (IntAct/BioGRID) [PMID 25278503, 28514442, 28892042, 32737313, 33961781]; MRPL11 (IntAct/BioGRID) [PMID 25278503, 28892042, 32737313, 32877691, 33961781]; MRPL12 (IntAct/BioGRID) [PMID 32737313, 33961781]; MRPL13 (IntAct/BioGRID) [PMID 25278503, 28892042, 32737313, 33961781]; MRPL14 (IntAct/BioGRID) [PMID 25278503, 28892042, 32737313, 35831314]; MRPL15 (IntAct/BioGRID) [PMID 25278503, 28892042, 32737313, 33961781]; MRPL16 (IntAct/BioGRID) [PMID 25278503, 28892042, 32737313, 33961781]; MRPL17 (IntAct/BioGRID) [PMID 25278503, 28892042, 32737313, 33961781]; MRPL18 (IntAct/BioGRID) [PMID 25278503, 28892042, 33961781]; MRPL19 (IntAct) [PMID 25278503, 28892042, 32737313]; MRPL2 (IntAct/BioGRID) [PMID 25278503, 28892042, 32737313, 33961781]; MRPL20 (IntAct/BioGRID) [PMID 25278503, 28892042, 32737313, 33961781]; MRPL21 (IntAct) [PMID 25278503, 28892042, 32737313]; MRPL22 (IntAct) [PMID 25278503, 28892042]; MRPL23 (IntAct/BioGRID) [PMID 25278503, 28892042, 32737313, 33961781]; MRPL24 (IntAct/BioGRID) [PMID 25278503, 26344197, 28892042, 32737313, 33961781]; MRPL27 (IntAct/BioGRID) [PMID 25278503, 28892042, 32737313, 33961781]; MRPL28 (IntAct/BioGRID) [PMID 25278503, 26186194, 28892042, 32737313, 33961781]; MRPL3 (IntAct/BioGRID) [PMID 22939629, 25278503, 28892042, 32737313, 33961781]; MRPL30 (IntAct/BioGRID) [PMID 25278503, 28892042, 32737313, 33961781]; MRPL32 (IntAct/BioGRID) [PMID 25278503, 28892042, 32737313, 33961781]; MRPL33 (IntAct) [PMID 25278503, 28892042, 32737313].
MRPL46 interacts with MRPL34 (IntAct) [PMID 25278503, 28892042, 32737313]; MRPL35 (IntAct/BioGRID) [PMID 25278503, 28892042, 32737313, 33961781]; MRPL36 (IntAct) [PMID 25278503, 28892042, 32737313]; MRPL37 (IntAct/BioGRID) [PMID 25278503, 26186194, 28514442, 28892042, 32737313, 33961781]; MRPL38 (IntAct/BioGRID) [PMID 25278503, 28892042, 32737313, 33961781]; MRPL39 (IntAct/BioGRID) [PMID 25278503, 26186194, 26344197, 28514442, 28892042, 32737313 and 1 more]; MRPL4 (IntAct/BioGRID) [PMID 22939629, 25278503, 26186194, 28514442, 28892042, 32737313 and 1 more]; MRPL40 (IntAct/BioGRID) [PMID 23260140, 25278503, 26186194, 26344197, 28514442, 28892042 and 3 more]; MRPL41 (IntAct/BioGRID) [PMID 25278503, 28514442, 28892042, 32737313, 33961781]; MRPL42 (IntAct/BioGRID) [PMID 25278503, 28514442, 28892042, 32737313, 33961781]; MRPL43 (IntAct) [PMID 25278503, 28892042, 32737313]; MRPL44 (IntAct/BioGRID) [PMID 25278503, 28892042, 32737313, 33961781]; MRPL45 (IntAct/BioGRID) [PMID 25278503, 28892042, 32737313, 33961781]; MRPL47 (IntAct/BioGRID) [PMID 25278503, 26186194, 28514442, 28892042, 32737313, 33961781]; MRPL48 (IntAct/BioGRID) [PMID 23260140, 25278503, 26186194, 28514442, 28892042, 32737313 and 2 more]; MRPL49 (IntAct/BioGRID) [PMID 25278503, 28892042, 32737313, 33961781]; MRPL50 (IntAct/BioGRID) [PMID 25278503, 26496610, 28514442, 28892042, 32737313, 33961781]; MRPL51 (IntAct/BioGRID) [PMID 25278503, 28892042, 32737313, 33961781]; MRPL52 (IntAct/BioGRID) [PMID 25278503, 28892042, 33961781]; MRPL53 (IntAct/BioGRID) [PMID 25278503, 28892042, 32737313, 33961781]; MRPL54 (IntAct/BioGRID) [PMID 28892042, 32737313, 35831314]; MRPL55 (IntAct/BioGRID) [PMID 26186194, 26344197, 28514442, 28892042, 32737313, 33961781 and 1 more]; MRPL57 (IntAct/BioGRID) [PMID 25278503, 28892042, 32737313, 33961781]; MRPL58 (IntAct/BioGRID) [PMID 20186120, 25278503, 28892042, 32737313, 32877691]; MRPL9 (IntAct/BioGRID) [PMID 25278503, 26344197, 26496610, 28892042, 32737313, 33961781].
MRPL46 interacts with MRPS10 (IntAct) [PMID 32737313]; MRPS11 (IntAct) [PMID 32737313]; MRPS12 (IntAct/BioGRID) [PMID 32737313, 32877691]; MRPS14 (IntAct) [PMID 32737313]; MRPS15 (IntAct) [PMID 32737313]; MRPS16 (IntAct) [PMID 32737313]; MRPS17 (IntAct) [PMID 32737313]; MRPS18A (IntAct/BioGRID) [PMID 25278503, 28892042, 32737313, 33961781]; MRPS18B (IntAct) [PMID 32737313]; MRPS18C (IntAct) [PMID 32737313]; MRPS2 (IntAct) [PMID 32737313]; MRPS21 (IntAct) [PMID 32737313]; MRPS22 (IntAct) [PMID 32737313]; MRPS23 (IntAct) [PMID 32737313]; MRPS24 (IntAct) [PMID 32737313]; MRPS25 (IntAct) [PMID 32737313]; MRPS26 (IntAct/BioGRID) [PMID 32737313, 32877691]; MRPS27 (IntAct) [PMID 32737313]; MRPS28 (IntAct) [PMID 32737313]; MRPS30 (IntAct/BioGRID) [PMID 25278503, 26186194, 28514442, 28892042, 32737313, 33961781]; MRPS31 (IntAct) [PMID 32737313]; MRPS33 (IntAct) [PMID 32737313]; MRPS34 (IntAct) [PMID 32737313]; MRPS35 (IntAct) [PMID 32737313]; MRPS5 (IntAct) [PMID 32737313].
MRPL46 interacts with MRPS6 (IntAct) [PMID 32737313]; MRPS7 (IntAct) [PMID 32737313]; MRPS9 (IntAct) [PMID 32737313]; MRRF (BioGRID) [PMID 32877691]; MT-CO1 (IntAct) [PMID 23260140]; MTERF3 (BioGRID) [PMID 32877691]; MTFMT (BioGRID) [PMID 32877691]; MTG1 (BioGRID) [PMID 32877691]; MTG2 (BioGRID) [PMID 32877691]; MTIF2 (BioGRID) [PMID 32877691]; MTIF3 (BioGRID) [PMID 32877691]; MTNAP1 (BioGRID) [PMID 32877691]; MTRES1 (BioGRID) [PMID 27499296, 32877691]; MTRF1 (BioGRID) [PMID 32877691]; MTRF1L (BioGRID) [PMID 32877691]; MTRFR (BioGRID) [PMID 32877691]; MYC (BioGRID) [PMID 35013218]; MYCN (BioGRID) [PMID 35013218]; NDUFAB1 (IntAct/BioGRID) [PMID 26186194, 28514442, 28892042]; NDUFS3 (BioGRID) [PMID 27499296]; NEDD1 (BioGRID) [PMID 23443559]; NFX1 (BioGRID) [PMID 31059266]; NGRN (BioGRID) [PMID 32877691]; NPM1 (BioGRID) [PMID 23402259]; PARL (IntAct/BioGRID) [PMID 31617661].
MRPL46 interacts with PDHA1 (BioGRID) [PMID 34079125]; PDK1 (IntAct/BioGRID) [PMID 29568061]; PLS1 (BioGRID) [PMID 33961781]; PMPCA (BioGRID) [PMID 32877691]; PMPCB (BioGRID) [PMID 32877691]; PRKCZ (BioGRID) [PMID 29491746]; PRKN (BioGRID) [PMID 35256949]; PTCD3 (IntAct) [PMID 32737313]; RARA (BioGRID) [PMID 23402259]; RB1 (IntAct) [PMID 34591642]; RBMS2 (BioGRID) [PMID 33961781]; RBMS3 (BioGRID) [PMID 33961781]; RC3H1 (BioGRID) [PMID 30209976]; RDH13 (IntAct) [PMID 23260140]; RECQL4 (BioGRID) [PMID 29229926]; RHOG (BioGRID) [PMID 31871319]; RPL10 (IntAct/BioGRID) [PMID 26496610, 33961781]; RPL17 (BioGRID) [PMID 33961781]; RPL19 (BioGRID) [PMID 33961781]; RPL23A (BioGRID) [PMID 33961781]; RPL3 (BioGRID) [PMID 33961781]; RPL35 (BioGRID) [PMID 33961781]; RPL36AL (BioGRID) [PMID 33961781]; RPL6 (BioGRID) [PMID 26186194]; RPS8 (BioGRID) [PMID 26186194, 33961781].
MRPL46 interacts with RPUSD4 (BioGRID) [PMID 32877691]; SAE1 (BioGRID) [PMID 35831314]; SEMG1 (BioGRID) [PMID 33961781]; SEMG2 (BioGRID) [PMID 33961781]; SERBP1 (BioGRID) [PMID 28695742]; SLC25A13 (BioGRID) [PMID 22939629]; SLC25A5 (IntAct) [PMID 23260140]; SLC25A6 (IntAct) [PMID 23260140]; SLIRP (BioGRID) [PMID 32877691]; SMIM20 (IntAct) [PMID 23260140]; SNRNP70 (BioGRID) [PMID 29802200]; SSBP1 (BioGRID) [PMID 32877691]; SURF1 (IntAct) [PMID 23260140]; TACO1 (BioGRID) [PMID 32877691]; TBRG4 (BioGRID) [PMID 32877691]; TEFM (BioGRID) [PMID 32877691]; TFAM (BioGRID) [PMID 32877691]; TIMM21 (IntAct) [PMID 23260140]; TMEM223 (IntAct) [PMID 23260140]; TMEM70 (BioGRID) [PMID 32877691]; TOP3B (BioGRID) [PMID 35748872]; TRAP1 (BioGRID) [PMID 34079125]; TRIM25 (BioGRID) [PMID 29117863]; TRMT61B (IntAct/BioGRID) [PMID 29568061]; TRUB2 (BioGRID) [PMID 32877691].
MRPL46 interacts with TSFM (BioGRID) [PMID 32877691]; TUFM (BioGRID) [PMID 32877691]; VWA8 (BioGRID) [PMID 32877691]; WDR5 (BioGRID) [PMID 33022573]; ZRANB1 (BioGRID) [PMID 35944360].
MRPL46 is in a complex with DAP3 (CORUM) [PMID 14681386]; GADD45GIP1 (IntAct) [PMID 14681455, 25838379, 26789594, 27023846]; KGD4 (CORUM) [PMID 14681386]; LACTB (CORUM) [PMID 14681386]; MRPL1 (IntAct/CORUM) [PMID 14681386, 14681455, 25838379, 26789594, 27023846]; MRPL10 (IntAct/CORUM) [PMID 14681386, 14681455, 25838379, 26789594, 27023846]; MRPL11 (IntAct/CORUM) [PMID 14681386, 14681455, 25838379, 26789594, 27023846]; MRPL12 (IntAct/CORUM) [PMID 14681386, 14681455, 25838379, 26789594, 27023846]; MRPL13 (IntAct/CORUM) [PMID 14681386, 14681455, 25838379, 26789594, 27023846]; MRPL14 (IntAct/CORUM) [PMID 14681386, 14681455, 25838379, 26789594, 27023846]; MRPL15 (IntAct/CORUM) [PMID 14681386, 14681455, 25838379, 26789594, 27023846]; MRPL16 (IntAct/CORUM) [PMID 14681386, 14681455, 25838379, 26789594, 27023846]; MRPL17 (IntAct/CORUM) [PMID 14681386, 14681455, 25838379, 26789594, 27023846]; MRPL18 (IntAct/CORUM) [PMID 14681386, 14681455, 25838379, 26789594, 27023846]; MRPL19 (IntAct/CORUM) [PMID 14681386, 14681455, 25838379, 26789594, 27023846]; MRPL2 (IntAct/CORUM) [PMID 14681386, 14681455, 25838379, 26789594, 27023846]; MRPL20 (IntAct/CORUM) [PMID 14681386, 14681455, 25838379, 26789594, 27023846]; MRPL21 (IntAct/CORUM) [PMID 14681386, 14681455, 25838379, 26789594, 27023846]; MRPL22 (IntAct/CORUM) [PMID 14681386, 14681455, 25838379, 26789594, 27023846]; MRPL23 (IntAct/CORUM) [PMID 14681386, 14681455, 25838379, 26789594, 27023846]; MRPL24 (IntAct/CORUM) [PMID 14681386, 14681455, 25838379, 26789594, 27023846]; MRPL27 (IntAct/CORUM) [PMID 14681386, 14681455, 25838379, 26789594, 27023846]; MRPL28 (IntAct/CORUM) [PMID 14681386, 14681455, 25838379, 26789594, 27023846]; MRPL3 (IntAct/CORUM) [PMID 14681386, 14681455, 25838379, 26789594, 27023846]; MRPL30 (IntAct/CORUM) [PMID 14681386, 14681455, 25838379, 26789594, 27023846].
MRPL46 is in a complex with MRPL32 (IntAct/CORUM) [PMID 14681386, 14681455, 25838379, 26789594, 27023846]; MRPL33 (IntAct/CORUM) [PMID 14681386, 14681455, 25838379, 26789594, 27023846]; MRPL34 (IntAct/CORUM) [PMID 14681386, 14681455, 25838379, 26789594, 27023846]; MRPL35 (IntAct/CORUM) [PMID 14681386, 14681455, 25838379, 26789594, 27023846]; MRPL36 (IntAct/CORUM) [PMID 14681386, 14681455, 25838379, 26789594, 27023846]; MRPL37 (IntAct/CORUM) [PMID 14681386, 14681455, 25838379, 26789594, 27023846]; MRPL38 (IntAct/CORUM) [PMID 14681386, 14681455, 25838379, 26789594, 27023846]; MRPL39 (IntAct/CORUM) [PMID 14681386, 14681455, 25838379, 26789594, 27023846]; MRPL4 (IntAct/CORUM) [PMID 14681386, 14681455, 25838379, 26789594, 27023846]; MRPL40 (IntAct/CORUM) [PMID 14681386, 14681455, 25838379, 26789594, 27023846]; MRPL41 (IntAct/CORUM) [PMID 14681386, 14681455, 25838379, 26789594, 27023846]; MRPL42 (IntAct/CORUM) [PMID 14681386, 14681455, 25838379, 26789594, 27023846]; MRPL43 (IntAct/CORUM) [PMID 14681386, 14681455, 25838379, 26789594, 27023846]; MRPL44 (IntAct/CORUM) [PMID 14681386, 14681455, 25838379, 26789594, 27023846]; MRPL45 (IntAct/CORUM) [PMID 14681386, 14681455, 25838379, 26789594, 27023846]; MRPL47 (IntAct/CORUM) [PMID 14681386, 14681455, 25838379, 26789594, 27023846]; MRPL48 (IntAct/CORUM) [PMID 14681386, 14681455, 25838379, 26789594, 27023846]; MRPL49 (IntAct/CORUM) [PMID 14681386, 14681455, 25838379, 26789594, 27023846]; MRPL50 (IntAct/CORUM) [PMID 14681386, 14681455, 25838379, 26789594, 27023846]; MRPL51 (IntAct/CORUM) [PMID 14681386, 14681455, 25838379, 26789594, 27023846]; MRPL52 (IntAct/CORUM) [PMID 14681386, 14681455, 25838379, 26789594, 27023846]; MRPL53 (IntAct/CORUM) [PMID 14681386, 14681455, 25838379, 26789594, 27023846]; MRPL54 (IntAct/CORUM) [PMID 14681386, 14681455, 25838379, 26789594, 27023846]; MRPL55 (IntAct/CORUM) [PMID 14681386, 14681455, 25838379, 26789594, 27023846]; MRPL57 (IntAct) [PMID 14681455, 25838379, 26789594, 27023846].
MRPL46 is in a complex with MRPL58 (IntAct) [PMID 14681455, 25838379, 26789594, 27023846]; MRPL9 (IntAct/CORUM) [PMID 14681386, 14681455, 25838379, 26789594, 27023846]; MRPS10 (CORUM) [PMID 14681386]; MRPS11 (CORUM) [PMID 14681386]; MRPS12 (CORUM) [PMID 14681386]; MRPS14 (CORUM) [PMID 14681386]; MRPS15 (CORUM) [PMID 14681386]; MRPS16 (CORUM) [PMID 14681386]; MRPS17 (CORUM) [PMID 14681386]; MRPS18A (IntAct/CORUM) [PMID 14681386, 14681455, 25838379, 26789594, 27023846]; MRPS18B (CORUM) [PMID 14681386]; MRPS18C (CORUM) [PMID 14681386]; MRPS2 (CORUM) [PMID 14681386]; MRPS21 (CORUM) [PMID 14681386]; MRPS22 (CORUM) [PMID 14681386]; MRPS23 (CORUM) [PMID 14681386]; MRPS24 (CORUM) [PMID 14681386]; MRPS25 (CORUM) [PMID 14681386]; MRPS26 (CORUM) [PMID 14681386]; MRPS27 (CORUM) [PMID 14681386]; MRPS28 (CORUM) [PMID 14681386]; MRPS30 (IntAct/CORUM) [PMID 14681386, 14681455, 25838379, 26789594, 27023846]; MRPS31 (CORUM) [PMID 14681386]; MRPS33 (CORUM) [PMID 14681386]; MRPS34 (CORUM) [PMID 14681386].
MRPL46 is in a complex with MRPS35 (CORUM) [PMID 14681386]; MRPS5 (CORUM) [PMID 14681386]; MRPS6 (CORUM) [PMID 14681386]; MRPS7 (CORUM) [PMID 14681386]; MRPS9 (CORUM) [PMID 14681386].